Organism: Mus musculus
Source: miEAA, miRWalk GO mature

microRNAs (8):
mmu-let-7b-5p, mmu-miR-758-3p, mmu-miR-122-5p, mmu-miR-362-5p, mmu-miR-301b-3p, mmu-miR-324-3p, mmu-miR-340-5p, mmu-miR-7b-5p

microRNA set: GO0000290 deadenylation dependent decapping of nuclear transcribed mrna
